Organism: Homo sapiens
Source: Harmonizome dataset COMPARTMENTS Text-mining Protein Localization Evidence Scores
Set type: cellular component
Association: protein-cellular component associations from automated text-mining of biomedical literature
Measurement: association by text-mining

Genes (2750):
TAC1, NGF, TH, CALCA, BDNF, SYP, NPS, PVALB, CHAT, CALB1, NPY, NEFH, MARCHF7, SST, ACHE, MAP2, NEFM, ENO2, CALB2, GAD2, SEMA3A, GRIA1, TRPV1, GAP43, MAPT,
NTN1, MBP, GFAP, GNRH1, NTF3, SLC17A6, GAL, GRIN2B, MAG, VIP, CRH, GDNF, DBH, NGFR, GRM1, PDYN, CCK, NTS, SLC17A7, TACR1, MAP1B, NCAM1, CDK5, SYN1, GRIN2A,
NES, KNG1, NEFL, POMC, CNR1, GRIA4, BSN, CNTN2, RBFOX3, APP, OPRM1, ANK3, GAD1, RTN4R, B3GAT1, SLC18A3, CNTNAP1, NTF4, FOS, BCHE, NRP1, NFASC, GPHN, GRM5, MAP4,
SCN8A, CALM1, CALM3, CALM2, RTN4, PNMT, NRCAM, INA, DBN1, CNTF, FGF2, PPP1R9B, RAC1, FMR1, RAC3, TRPA1, CDH2, DLG4, ROBO2, CHGA, SOD2, CHRNA4, SHANK3, CAMK2G, DPYSL2,
HTR1A, DCX, EPHB3, RELN, SEMA3F, KCNA2, DSCAM, HOMER1, TRH, GAN, CDC42, HCN1, L1CAM, NDUFB11, TARDBP, SLC6A1, SLC32A1, DNM2, KCNA1, AKT1, DLG3, CA4, THY1, EPHA4, GRIA2,
FN1, SCN10A, GRIK1, EFNA5, GABBR1, TUBA1A, NRG1, OMG, TPH1, TJP1, TNC, DLG1, RICTOR, P2RX3, PSEN1, AVP, BCS1L, ROBO3, ARC, DCC, GRP, PMP22, GRM2, OPN4, MPZ,
NMNAT1, PHF1, SHANK2, DNAH8, EPHB2, TNR, PSD, FYN, PRNP, SRC, SDF4, NRGN, STMN2, INS, SLC1A2, DES, SHANK1, TACR2, MGAM, ADCYAP1, ICAM5, PENK, PLXNA1, SLC1A6, NEO1,
SLC17A8, TECTA, CREB1, SLC6A4, EIF4G2, GJD2, PLXNA3, IGF1, HCRT, NRTN, JUN, PLXNB1, MYO5A, FUS, PTPRZ1, TRPC7, NRP2, ROBO1, HTR3A, ANK1, MOG, CBLN1, ISL1, SPTBN4, PLXNA4,
SEMA4D, GUK1, DDC, IGKV1-17, PICK1, SNCB, ALB, SCN3A, SLC1A3, KCNC1, NCAN, GHRH, SRRM1, CARTPT, HCN2, NLGN1, PPY, SNCAIP, CRMP1, ALPP, CASP3, CAMK2A, DRD2, ACTG1, ACTB,
APOE, RCVRN, GRIA3, ALPG, ALPL, LRRK2, PTN, AIF1, MME, POU4F1, SYT1, GRM7, HTT, DECR1, NOTCH1, GSK3B, EFNA2, GRID2, SHH, ACP3, SYNPO, DPYSL3, SEMA3C, OXT, GRIP1,
GLS2, S100B, GLS, CNP, KCNQ2, SNCG, UNC13A, KCNA4, TRPM8, SLC18A2, RIMS1, STAU1, RGMA, PNPLA6, GDF5, ASCL1, TAP1, CRHR1, PRX, EFNB1, UBE4B, FGF1, GRM4, CAT, GPX5,
ARTN, CD34, NSF, ESR1, DLGAP1, PRL, VAPA, LSAMP, ERC1, EPHA5, CADM3, MTOR, EPHB1, SEMA3E, EDA, RYK, PTPRD, ATF3, GPX1, RAB3A, CRYAB, CA1, RARS1, GPX4, CD44,
CADM1, NRN1, COMT, ADCY2, NEUROD1, GLUL, KIRREL2, CASK, CTBP2, SMN2, ANK2, KARS1, GLB1, PTPN12, PTPA, PTPN11, UNC5C, POU4F2, ELAVL3, UNC5A, NLGN2, STX1A, EFNB3, PNOC, PPFIA1,
PAX6, TRPC5, GUCY2C, ALLC, VAMP2, TSPO, GALC, HRH3, DISC1, SCG2, LRRC7, NPR1, GRN, KCNQ3, GRM6, SNAP23, BCAN, P2RX2, LGALS4, NTNG2, SPAST, ESR2, CTNND2, GJB1, EFNB2,
HRH1, CNTN6, OPHN1, ADORA1, DPYSL5, PPFIA3, KCNA6, CA13, TACR3, UNC5B, PCLO, HCN4, MARCKS, KRT20, MAPK8, SEMA3D, TNF, COX5A, NCS1, ERBB4, LEP, SLC6A2, CDH7, EPHA3, GLUD2,
CSN1S1, GRIN1, GAST, SACS, ACE, FSCN1, ST8SIA2, RRAS, MECP2, MNX1, SAG, RHO, MAP1A, CDH19, TRPC1, HSPA4, CD68, CAPZA1, ERC2, FTL, DMD, GYPE, PPP1R1B, FTH1, NMNAT2,
OLIG2, ARHGAP32, EPHA7, ITPR1, SLC17A5, ABAT, GCG, DPYSL4, SNCA, IL1B, TIAM1, TRPM1, DCTN1, EZR, YWHAQ, NEXN, LRPAP1, KIF1A, ADA, MTMR2, UNC13B, SCN2A, REN, HDC, ADRA2A,
GRIN2C, FGFR1, BAIAP2, CAST, CPEB1, BAG2, NF1, VASP, CA2, PORCN, RET, MRGPRD, LIMK1, AANAT, CTTN, SMN1, PTEN, NGEF, CACNA1A, DNAJC5, FUT4, SDC2, GPR162, PFN1, EHMT1,
SEMA7A, NEUROG1, MAGI2, C9orf72, GRIN2D, EMG1, FBXO17, GDA, MSN, PLAT, SEMA3B, AGAP2, STRN, HOMER2, NTM, MEA1, PARD6A, PKN1, DAG1, DSCAML1, TAMALIN, KIF5A, KALRN, PTPRF, TYR,
NEUROD6, PAK1, SEMA6A, TP53, NT5E, BMP7, CABP1, PTPRS, TRNAU1AP, SCGN, SOX10, TRPC3, SEMA5A, P2RX7, MAOA, NF2, PLA2G1B, BAG1, BACE1, PAK3, PFN2, STXBP1, SEMA5B, ARHGAP33, EFNA3,
GLDN, KIF3A, PPP1R12A, P2RX1, AGRP, RDX, FEZF2, RBM10, DSE, KCNB2, RTN3, WNT5A, NPPA, SCN9A, IL6, CACNA1B, CDK20, NTN3, MB, SARS1, NRXN1, PACSIN1, LAMB2, HEXA, TRPV2,
IARS1, KCNC2, PISD, ATOH7, EMX2, CNTN4, PCDH11Y, VCAN, LINGO1, RAPH1, SYNPR, DNTT, COA8, AQP4, PCDH11X, PLXND1, DLGAP2, FZD3, SLC16A7, MDK, MAOB, SYT2, MRAP, DNER, CAMKK2,
RTN4RL2, FGFR2, NAV2, KCNQ5, STAU2, KIF17, KIDINS220, PRKN, PYY, GAL3ST1, ASIC2, NOS1, ADRA2C, ARHGEF6, CST7, RAP1GAP, FAAH, CSAD, UCN, CAPN2, PSPN, CACNA1F, ZIC2, CORT, SLC1A1,
STK11, CD99, RND1, F2RL1, VAMP1, PFN4, SPAG9, PLXNA2, ARF6, ITPR3, PTPN3, MUSK, GRID2IP, HSPB1, OTX1, PTPRC, ACTN2, DVL1, ITPKA, TBR1, CELSR3, NECTIN1, PROS1, ARHGEF28, MMP9,
CD4, GPM6A, GNB5, EGR2, SPG7, TGFB1, PLCB4, CST3, RAMP1, APLP1, NR3C1, NEUROD2, LAMA2, RGS7, KCNMA1, AR, LHX3, STRN4, PAFAH1B1, CTSD, NOS3, HNRNPA2B1, OPRL1, GOT2, NFKBIZ,
HSF4, FGF14, RTN4RL1, DNM3, CA3, NKX6-2, NEUROG2, TUB, IL1RAPL1, NTRK2, MSTO1, SEMA6D, PLP1, SRR, MAPK3, PALM, TF, MECOM, ERBB2, KCNAB2, FGF8, GHRL, ELL, NTNG1, PABPC1,
IGF2BP1, PSENEN, SLC30A3, NAV1, EMX1, DBX1, ASMT, EPB41, MCF2, APLP2, LYZ, CAPNS1, SERPINE2, IFT122, ARF3, CLDN11, ACAN, CEND1, CTSB, RAB1B, KLF10, CASP6, CSPG5, WNT7A, MAPK8IP3,
ERBB3, TPM1, VIM, AACS, NTRK1, SYN2, RIMS2, IQSEC2, GSTA3, CDH4, ASIC1, SORCS2, HMOX2, TRIM37, NOG, RAP2B, TMTC1, GSTA4, GSTA2, PRLH, HAPLN4, GSTA1, MC1R, NKX2-2, SARM1,
HRAS, SYN3, SAR1A, RYR1, EN2, IGLL5, CADM4, DRAXIN, PROX1, UBB, CHGB, KIF5B, NEGR1, NLGN3, SPTAN1, LEPR, VCP, HPCA, MLANA, CNKSR2, PLEK, PDE10A, PRSS12, ARHGEF7, GJA1,
EIF2AK3, KRT7, TRPC4, LATS1, ASIC3, NMNAT3, TG, G6PD, TNFRSF21, PCNA, EGFR, LIF, AFP, CAMK2B, TPH2, IGHMBP2, F8, CAPN1, LGI1, LIN7A, UBC, NRSN1, SNPH, RGS11, CYFIP1,
OPRK1, EWSR1, CD86, SLC1A7, CRIPT, NTSR1, BAX, ATXN3, DAGLA, SDC3, RGS7BP, U2SURP, PHF20, AP2M1, TFRC, ELAVL4, MMD, FRY, PTCH1, INSR, FAT1, ODC1, FZD1, CLU, DLX1,
GPRIN1, SEPTIN5, ATP2B2, HTR1B, STAT3, OXTR, TRPV4, CX3CR1, KCNC4, LRRC4, AMPH, GALR1, PHGDH, RPS27A, LRRC4C, TSC2, ANOS1, MYLK, FXYD1, STMN3, LHB, UTS2, SLC24A1, PLXNC1, GNAT3,
GOT1, FEZF1, KCNJ9, CD79A, HAPLN1, PDE5A, KRT8, CD177, PTGDS, RORA, NEU2, MAPRE3, NLGN4X, AP1M2, SV2A, NDEL1, SEMA6C, ARHGAP35, AFDN, OGT, PXN, KCNC3, NUMB, GALR2, HCN3,
SPG11, DNM1, ITGAM, KIF1B, ITGB1, CAMK2N2, SPON1, TYRO3, EFNA1, VSX2, NYX, TIAM2, ISL2, CHRM2, CLSTN1, GIT1, ALS2, SYNM, FEV, MARK2, DYRK1A, SYT4, NXN, KIF5C, KIF13B,
KIF21A, HAP1, ARHGAP18, GSR, BASP1, STARD13, HBA2, RASA1, FOXD3, VGF, GRIK4, WNT1, UTRN, FXR2, VEGFA, MAFK, SRGAP3, WAS, GRM8, OLIG3, F2, CRHR2, PANX1, PLPP6, SEMA4A,
PLG, GALP, AVPR2, PRIMA1, EGFLAM, LDLR, NPAT, ICAM1, MYH9, RAB8A, EPB41L2, ST8SIA4, RAC2, APBB1, ITGA2, NPAS4, FEZ1, EPS8, FARP2, RNASEH2A, MCAM, HBA1, RHEB, DPP6, LMX1A,
HSPA8, DDN, SRCIN1, LHX4, CHKA, HTR1F, SLC8A1, FLRT3, NEU3, RAPGEF2, DTNBP1, DST, ETV4, CSNK2A1, GJC2, RHOQ, TARP, GMFB, NHERF1, TRPC6, CXCL12, CPLX1, PTGS2, PAX2, LRFN1,
LRP8, ABHD6, CNTNAP2, DLL1, DRP2, MFN2, PRKG1, ATCAY, GARS1, PTF1A, KCNJ2, DOCK4, HTR1D, VCL, PLXNB2, SOD1, SEPTIN7, CALCRL, SOX14, MLPH, CTTNBP2, AMIGO3, NETO1, UBE3A, TSN,
CALY, AKR1B1, NMU, PLXNB3, ATXN2, GFRA1, DSP, RAB27A, SYNGAP1, CPEB3, EDN3, UBQLN2, SNAP25, DOCK1, DTNA, CSF2, EPB41L1, NPTX1, CLSTN3, TOB1, PCP4, NCKIPSD, BMP2, GSN, AKAP5,
ATXN1, KIF2A, NTN4, RAP1GAP2, CNTFR, MAP4K4, SNAP91, P2RX4, KIF23, PCLAF, KIF21B, ADAM22, PCP2, CPE, NPBWR1, DTNB, BEGAIN, MAPK14, AP4M1, LHX2, DPYS, CBLN2, MMP2, KISS1R, PLK2,
ARHGEF17, HNRNPR, CST11, PHOX2A, CYP46A1, LMTK1, EGR1, REST, HTR5A, SEZ6, SEPTIN6, SCOC, CHODL, LRFN2, KCNJ10, GAPDH, LRFN3, OCM, OTX2, RPS6KB1, CHL1, CDH1, MICAL1, FEZ2, TTR,
BBS2, DCLK1, WNT2, TRPM5, CDNF, HPCAL1, PRKAR2B, SP4, NAPA, CD83, TRIM2, NKX2-1, ANKS1B, COBL, VEZF1, SEMA4F, SEBOX, FOXG1, PSMC6, NDRG1, TNFRSF19, DOCK7, ELANE, SPTB, ADGRB1,
CDH13, VANGL2, MIR212, ZNF677, CNTN1, VN1R2, VN1R4, PNMA2, PITX3, GNA15, LAP3, FAT3, EN1, ZHX2, KIRREL3, GJC1, CBLN3, POU4F3, ASPA, FST, CBS, MYCBP2, ARHGEF9, HNRNPDL, MYO10,
KCNJ3, AKAP1, MAPK9, EGR3, MYEF2, GNA11, RPIA, MEGF8, KNDC1, GLG1, MPP3, CAPRIN1, UGT8, BDKRB1, NCK1, KRT18, PSEN2, SEMG1, NPTN, NPFF, ADGRL2, CHMP2B, BMP4, FSCN2, KCTD12,
KCNJ4, HMOX1, LGALS1, HCRTR1, KIF3C, EDN1, URGCP, VSNL1, UNC13C, CLDN7, CAMK4, ZNF81, WASL, TRIM3, SALL4, PYGB, NNAT, PYGL, ADAM10, PAX3, SLC4A8, RHOD, STX4, SPTBN1, PYGM,
ABHD12, KLHL15, DBX2, FERD3L, SRF, EEF2K, CELF4, CALR, POU3F1, SQSTM1, SLC12A6, DPP7, TGOLN2, MPDZ, EIF4E, SYT3, TNS1, BTBD3, ALDH5A1, GCH1, NUFIP2, CNTN5, RPH3A, CTSS, GRIN3A,
EPM2A, CLDN1, CPNE6, SOX1, LILRA6, PDE4A, NPC1, LRCH4, SOX2, RYR3, ADCY8, HLA-B, HDAC9, CPLX3, MPO, PLEKHB1, TANC1, SLC38A1, ASTN1, ADM, DNAH9, CABP4, SH3TC2, GRIK2, NCK2,
CPLX4, TYRP1, GDAP1, HNRNPC, MYCN, DYNC1H1, MGP, LRRC3B, HOMER3, NSG1, SLC8A2, METTL13, PGF, RASGRF1, SIRPA, STX1B, RAPSN, SRPX2, GSK3A, SLC2A8, ENTPD2, ZFR2, KCNN3, TENM2, CCL2,
ATP11A, MGLL, SCN1B, TMOD2, CLEC2B, PAM, SLC12A5, SRGAP2, CYLD, BRSK1, DGKZ, UBE4A, TRIM9, CALD1, PHYH, RAP1B, FLOT1, SORT1, ROBO4, RAX2, CLEC10A, GJB6, ELSPBP1, DYRK2, TRAPPC4,
CABIN1, MOB4, SPRR1A, GRB2, RAB17, SPP1, PTH2, PLA2G6, TOR1A, KCNQ4, NEUROG3, RTKN, TSPAN5, CNOT2, SCN1A, RASGRP1, BAIAP2L1, HOXB1, GNAQ, DRGX, CLEC3A, STOM, NPPC, DNAH14, DNAH12,
VLDLR, ARHGAP1, RUFY3, FSCN3, KCNK4, KLHL1, KLK1, KLF6, PDSS1, MRO, JAKMIP1, SUCLG2, OCM2, MPIG6B, NAPEPLD, MAP3K12, AGER, FOLH1, SH3GL2, OTOF, CTNS, CDKL5, SDCBP2, ADAP1, OPA1,
DLX5, PLAAT5, ATG7, SPG21, ACD, SCRG1, TNIK, B2M, CRK, TSPAN7, KLK4, YIF1B, SLC25A12, MYOG, VAV2, DPP10, PRKD1, KCTD16, H2BC11, PLCG1, EDNRA, MMP3, PDGFB, ADORA2B, KCNN2,
APC, NXF5, DLEU2L, PTGER4, UBE2K, HTR7, ZNF699, MC4R, JAG1, OPTN, HELT, PTP4A2, MITF, HPGDS, PTPN13, ADGRG2, ROS1, SDCBP, IAPP, DNAH5, ACRV1, KIFC2, RB1, IL1A, SLITRK2,
GFRA3, PPP1R9A, LRFN5, DLGAP3, SHARPIN, TENM1, EPHA2, CTNNA2, ATL1, CAV1, FGF12, EEA1, FAT2, ITPKB, ZC4H2, PRR7, SYT16, HSP90AA1, UTS2B, BMP6, CIC, ZDHHC8, CD40, CACNG5, PDZK1,
PRKCG, RIPK4, PDLIM5, KCNJ12, MDGA2, HEPHL1, ADCY1, FBXO45, IQSEC3, CKAP4, TMEM245, GUCA1B, SERF1A, SERF1B, RETREG3, SSR3, ARR3, FRMPD4, SBF2, SLC16A4, AGRN, CDC42BPG, MRRF, DACT2, ABCA4,
KCNAB1, IQSEC1, KCNA5, RNASE13, PALMD, GJC3, DYNLRB1, PRPH2, PRICKLE2, ADGRL3, SLC16A3, GUCY2D, SLC4A10, ROM1, UTS2R, NETO2, RNASE10, SSR1, SNED1, MAPK8IP1, DAGLB, CERKL, CST8, ERMN, HTRA2,
INPP4A, DYNLL2, TULP1, RGS9BP, APBA1, OPLAH, INPP5J, EBF2, TANC2, NCALD, RLBP1, MERTK, RPGRIP1, PLEKHA1, CHRM4, RDH12, SPTBN2, DLG2, GDF7, TPRKB, RBP3, RGS9, PLEKHA2, PDC, SCRIB,
PCSK1N, ATP8A2, ARHGEF25, RPE65, SSR2, LRRTM1, FGF13, RDH8, ANO2, OPN1LW, DCP1B, GABRA1, MFGE8, DOLK, MFRP, PTCHD1, CLDN19, TBC1D24, LIMK2, GRM3, NAT2, DPF1, FBXO33, NCR3, B4GALNT1,
SYBU, LZTS2, CHRM1, WDFY1, TRPV3, BEST1, FARP1, KRT79, ZDHHC2, TBKBP1, GNG13, DGKB, VEZT, CDC42EP3, DCAF8, GRK1, ATP6V1E1, CADM2, CUX2, ABI2, PIP4K2B, DHDDS, ELOVL4, INCA1, RD3,
MSLNL, ETV5, CPSF4, PALM3, PALM2AKAP2, DGKD, AQP9, SDR9C7, PITX2, ELMO2, KCNA7, PTK2B, PDZD11, NRL, GJA8, PREX2, GNG7, GPR179, UNC119, CTBP1, DCPS, SYT13, FGFR4, ZNF224, RASGRF2,
PCSK7, ACTL6B, TLL1, GABRB2, SLITRK5, ABLIM1, AIPL1, MIR27B, POLR2I, ABI3BP, PPM1E, LRAT, S100A1, VIPR2, CLMP, LIN7C, ZIC1, SAMD4A, PPP2R2D, DNAAF10, YIPF5, IPO13, ARHGEF4, PTPRB, EFHC2,
ARHGAP39, PIK3AP1, GNAO1, S100P, SORCS3, CLTC, ARHGAP44, PPAN, SLC36A2, ANTXR1, ABCC11, GOPC, CRIPAK, PROM1, SNTA1, MLYCD, ABI3, CXCR6, CDC42EP4, MIR190A, LSR, DPEP1, PDE1C, CNGA3, ZMYND19,
MAP1S, LRFN4, APPL2, PSD2, ADAMTSL3, NHERF4, OPALIN, GKN1, CD248, DYRK4, SCHIP1, SCARB1, SCARB2, MYO1D, KCNG1, ITGA8, MMP20, SMUG1, RDH5, OPN1MW, NALF2, CRX, SPIRE2, CD36, CNOT8,
SSTR4, TXLNB, SLC2A2, CCNF, FAM161A, COPG1, IGSF8, SNAPIN, PLIN4, AMBN, TAX1BP3, NHERF2, CD1C, HTRA3, PPP1CB, MAPK8IP2, PDE6C, PYM1, SCN4A, CDC5L, AMELX, KLHL17, SPRED1, MT3, DLGAP4,
LGR4, CACNA1G, ADAMTSL1, CXCL16, MIR19A, SCN2B, ACTL6A, SYNJ1, SORBS3, SNRNP40, ACLY, PHTF1, TRIM11, MORN4, PRCD, ENAM, NVL, HTN1, RANBP3, PROZ, RPGR, STK25, TTYH1, CST4, CLDN10,
DNASE2, SLC12A1, MESP2, TAOK2, EFHC1, PHF10, SHISA9, PATJ, DAB2IP, PLCB3, FADS1, PPP1R14C, UCHL3, DEFB126, ARPP21, TAC3, CNIH2, IL16, JAM3, DRD1, IGF1R, APOC2, SMARCA2, SH3GL1, RAPGEF6,
CDAN1, CYP4F22, PHF6, TOE1, ADAM7, CPEB2, LRBA, PKDCC, PPP1CA, PPM1F, CANT1, HES5, EXOC2, KLKB1, GPR45, ZNF91, DLX2, DICER1, SYNGR2, ENTREP3, PATE1, SCG5, FBLIM1, GCDH, CD14,
YME1L1, LCN8, ST18, AMELY, KIF26B, BAG3, TEF, PDE6D, GNPTAB, OPN1SW, FBXL20, SIL1, WHRN, FRMPD2, CDK5RAP3, DYRK3, CACNG2, TBX2, STC2, TNFSF13B, KCNV2, ZAN, PAX7, REG1B, FRMD3,
PALLD, ZIC4, DNAJB1, PBK, TGS1, PANX3, GEN1, CCDC88C, PALS1, TP73, ATP6AP1, CRB1, ARHGEF3, FERMT2, HECA, ARHGEF12, ESS2, NGB, CHM, SEPTIN11, MAPK1IP1L, CRCP, ADAMTS2, ITM2B, CYP19A1,
ANO1, MATN3, CRHBP, NAGK, ADD2, NR6A1, GRIP2, USP9X, ULK3, MKI67, NUB1, HNRNPA3, A4GALT, CRIP1, ULK1, MYO3A, KIF3B, CDK5R1, RTCB, POMT1, PQBP1, PDGFRA, ENPP2, ATM, POU3F4,
MAGEE1, RPS19BP1, GABRD, REXO2, NDUFB9, FGF11, SEPTIN2, CCS, SERBP1, HEXB, CABP2, HAND2, RAB8B, FURIN, ADAM28, MMP24, PDE6G, ESCO2, OTOS, SLCO4C1, PROM2, SHBG, C11orf40, CCKBR, DDX1,
IMPG2, IMMP1L, PITPNM2, VPS72, BANF1, DHRS2, ATP6V0C, OPCML, SETD7, DYNLL1, GPR75, ARAF, IFT57, RBM45, DCLK2, DHH, PUM2, PDE6H, PDP2, LEO1, IDUA, ADD1, KHSRP, ARHGAP4, ADAT3,
FBXW7, FGF17, CTTNBP2NL, PDE6A, STK38, SHF, TAF4, PRPF3, KHDRBS1, CTXN1, AASS, GNB4, RDH13, ACTBL2, HS3ST2, MEIS1, SLC25A26, DAAM1, SHKBP1, DAND5, CNGB1, MAP3K3, MYO7A, ADRA1B, STMN1,
CERK, BAG5, SRSF9, RTN2, PNPLA2, TIAL1, CACNA1C, LMTK2, CA10, SYT12, MAL, DUSP6, NKX1-1, CD7, TNFRSF14, C19orf12, SLC39A9, LPCAT3, ALDH2, RBP1, CSF2RA, AGO2, GAS6, TTL, RIMS4,
MC3R, C8G, RIMS3, QPCT, SRGAP1, BIN1, SLC24A4, RALA, POLL, MLN, CYP2D6, CARM1, SLC24A3, MYO3B, SLC30A6, FAM161B, MN1, CCND2, MRGPRX2, ATOH1, GPR37, FMN1, ENOX1, SEM1, UBA6,
MESP1, RETREG1, DUOXA1, TUFT1, PRDM10, N4BP3, CYSLTR1, GGT1, C3, CRYAA, GABRA2, ETV1, GIN1, SLC67A1, SYT9, LNX1, CDK4, ABHD17A, TRGJP2, ABHD17AP1, ZSWIM2, ST3GAL2, GPI, EBF1, KATNA1,
OLR1, PAF1, PKD1P6, PCDH15, HMGCL, MYH15, EXOC7, UBE2E1, DDX42, FIG4, GIGYF2, HUNK, FGFR3, FBL, ACSS2, ADRA1A, FBXO7, BHLHE23, HBE1, CTBS, CHURC1, XYLT1, GNS, KERA, SYT5,
CS, RP1L1, MTNR1B, SYT11, CPLX2, FOXA3, STOML1, LYPLA1, DOK6, ADORA2A, EPM2AIP1, SUSD4, NUCB2, SLC75A1, SIGMAR1, PDLIM2, SETX, MED12, PDE6B, USO1, IFT20, GALNT15, TEK, MTNR1A, TMEM237,
RAB9B, MAPK10, PRRT2, IFI30, QKI, PRND, HSPA12A, LIAS, ARFGAP3, SSNA1, IFT88, GIT2, ARSH, NLN, NEUROD4, TFAP2B, FXYD6, RPL26, LHX1, NENF, ZNF804A, MPHOSPH9, CACNA1H, TBL1X, PRLHR,
IGKV3-20, PPP1CC, MYOD1, ACAD9, CXCL8, ADGRL1, RAPGEF4, RRM2, CNGB3, PTPRR, RGN, PRSS21, CIRSR, KRT36, GPR88, NOSIP, UNK, SCX, GH1, PGR, KCNJ14, ALDH1L1, PAH, CYGB, PSIP1,
ENTPD3, ENTPD5, ATP6V0D1, AFG3L2, BBS5, GIPC1, FRMD6, PRELID1, KLK8, TNFSF18, LPIN1, ETV3, SPINK5, PPP1R12C, PITPNM1, APBA2, NPTXR, CAMSAP3, STARD3, ACOT7, PCDH9, ENKUR, LRRC25, PAPOLB, DOK7,
S1PR4, NEDD8, IFNA8, H1-1, CLDN14, CACNA2D2, SLC22A3, NPBWR2, ENTPD1, SERPINA4, GSE1, CPT1C, FOXP4, ATP6V1F, PPP2R2A, FERMT1, ACTN1, CDHR1, PPBPP1, CRP, ARRB1, KCNIP2, CAND2, ABL2, HSPB8,
TPPP, ADD3, DNAJA2, NHLRC1, DDR1, SLC28A2, PRG2, RRH, NAT1, PRDX2, HLA-DOB, RIMBP3, ACKR1, PABPN1, CHRNA5, CELSR2, ROCK1, NRXN3, SFTPA2, TPR, NUMA1, RNF6, FEN1, AEN, GLRA3,
BBS4, IFT52, AHI1, KCNB1, EEF2, GKN2, GUCA2A, GSTM2, CFH, RPL10, GML, TRIM44, CALCB, GAB1, RS1, ANLN, GFPT1, PTX4, SLC9A5, POC1B, COQ7, DLL4, RDH11, COLQ, ANAPC4,
CADPS, FNBP1, CPN1, LBX1, TTC39A, WDFY2, CDH23, UCN2, PPP1R17, LGALS3BP, PRB3, PEX5L, IFNE, PODN, CAPS2, ST3GAL1, INVS, BLOC1S6, HES6, IL17B, PRG1, SH3PXD2B, LRP5, PARK7, ICA1,
CRLF1, CADPS2, POU2AF1, WDR13, GBA1, IPMK, KANK1, STK4, SLC7A4, GUCA1A, AMH, PRP4K, RIPOR2, PFN3, USH1C, PRKCSH, PHLPP1, ITGA3, CSMD1, TSPOAP1, TLK1, AGAP3, PRMT1, MAP4K5, ADAM23,
COLEC12, CRYBB2, CABP7, TXNL4B, PRMT8, NBEA, DNAJB6, DEGS2, TRAF4, SDS, CNTN3, RRM1, KIFC3, LDB1, MAGEC1, SMARCA4, NOL12, SLC5A8, ADAM9, FRK, UBD, PRKD3, GOT1L1, GPRIN2, CARMIL1,
NRSN2, DMPK, CYTH1, MEOX2, SLC5A12, FZD5, TLR4, OXR1, ABCE1, LCA5, ACSM2A, TTLL6, KIF4A, PLCB1, GCGR, CFAP410, RP2, PFDN5, GPS2, MREG, GBX2, MAP3K10, TRPM3, STX5, TMEM100,
TFE3, RAB40AL, SEPTIN4, TNIP1, ARID1B, C1QTNF5, DAZAP1, MIR17, NAPG, HEBP1, RORB, FOXN1, AGO3, UAP1, PRELP, SON, ACP5, SOCS2, LPAR1, PSPH, FGF5, RTN1, GNAT2, BTC, ATP2B1,
ITPR2, CD151, ATP6V1H, TMC1, OPTC, EDEM1, CD200, SNHG12, PARVA, TPBG, TMOD4, CD163, GPR4, GYS1, IFT80, SNX17, CXCL10, EFS, RGS12, INPP5A, CLASP2, FGFRL1, AXL, HERC5, COX17,
RAB11A, CYP27A1, GEMIN7, RRAS2, TBC1D15, BTNL2, DNAJA1, CALN1, CDO1, SCAMP2, REM2, C1S, CRYBA1, STOML3, ACRBP, PPEF2, HAPLN2, SYNCRIP, NR2E3, EIF2S1, GUSB, CCR8, TRANK1, UCHL1, PRPF31,
USH1G, SHPK, CNTNAP4, NEURL1B, FOXO3, GPT2, CLPB, IFT140, PREP, CHN1, DYNC2LI1, GUCY2F, SLC2A12, SSH1, STK3, PSAT1, CHRNE, TP53INP1, TCHH, TBXAS1, DNMBP, CUTA, PDCL3, GEMIN6, IRS2,
LCAT, SCGB1D1, CC2D2A, PPM1H, HTN3, PURA, KLK6, VPS4A, TAF15, SH3BP5, EIF3K, BCAR1, IDH3G, PTPRT, KLK15, ARSB, ENOPH1, HYLS1, DACT1, G6PC1, CYP26B1, MSRA, NPL, TRAK2, TRDN,
PSMC4, HAPLN3, GRB14, PLK4, CIB1, GABARAP, NR0B1, GSTP1, CMC2, PDE1A, MYO5B, STK26, MSI1, RLN3, CAMP, ACP4, APLNR, CSF1R, RGS8, IDH3A, CCKAR, MARVELD2, NPW, CSH1, ALG1,
CLEC2A, YWHAZ, GSX2, CYTH2, SIN3B, EML1, GDPD5, CD80, HMGA2, LAD1, KIF20B, SLC16A8, ATP2B3, LRSAM1, ALOX12, ARSL, NBPF15, NOS1AP, CKM, MAP1LC3A, RGS14, CSF1, CRYGS, WFS1, MON1A,
LCA10, PRDX3, CSH2, PTOV1, RAB3C, SPAG11A, VAC14, PPP1R16B, TUBGCP4, SLC38A2, SERPINA2, ASNS, CEP135, CASQ2, STON2, DMRTA1, SLC34A2, SSH2, GADD45G, MTM1, KIRREL1, TRHR, NPY1R, METAP2, ADCY6,
CXCL13, CTSC, TTC8, SGK1, HSH2D, RGS6, NECAB1, RHBG, SSTR2, NOCT, PPP3R1, CD9, ARSD, TLE1, SESTD1, ZYX, PSMC3, ISYNA1, FOXA2, MET, COL14A1, HSPD1, PARD3, PHC3, DCTN2,
PER3, EFNA4, DEK, TMSB10, PAX8, PLEKHG5, HTR2C, SPAG11B, SEPTIN9, PCCA, GABBR2, SLC2A1, FKBP15, OLFM1, RAB11FIP2, TADA3, STC1, ADAMTS9, NMT1, MEGF6, KIAA0319L, NPTX2, SLC16A12, MYOT, DGCR8,
IFT172, RNF31, BCOR, CPT1A, PRMT3, NFIA, PTGIR, HLA-E, CALU, DRD4, GALR3, FTCD, LRRTM2, HSD17B6, FOSB, NIPSNAP1, IDH3B, MICAL3, DPT, PCNT, PLA2G5, STRAP, ALCAM, STX12, CLN3,
ANXA3, SNAI2, ATP2B4, CPZ, NRBP2, GYG1, GRPR, PPP2R2C, SEMA4B, SEMA4C, PREPL, NEXMIF, SPA17, FOXP2, SPTA1, REEP1, CPEB4, UPF3A, STXBP2, PLA2G4A, AGO4, CGA, AKAP7, IGBP1, CLDN8,
GPT, NOTUM, TSSK6, HLA-DRB4, KIF11, WDR81, GSKIP, CPB1, PSMB4, SEPTIN8, LXN, MISP, SIX3, ENPEP, SPX, CLCN2, SV2B, TRPM7, TUBB6, COPA, PPT1, PIK3C2A, ANXA6, LRP12, NGDN,
HS6ST1, HSF2, CDKN1A, AGA, CHI3L1, UBE2H, NASP, PCDH17, MDGA1, KCTD8, UPF3B, NOVA1, DDX19B, STAT5B, DUSP5, UBA2, LCN2, ZC3H14, SLC27A4, NPHP4, BDKRB2, SKAP2, RNASE2, GOLIM4, PEX2,
TPM3, HYAL4, RAB18, CYP4V2, CDH8, RNF216, PLIN5, TTK, ITGAD, EIF4G1, FOXL2, MOB2, ANG, MCOLN1, KIF15, RABEP1, CDC37L1, CLIC4, GALE, ATXN7, NR2C2, RBPJ, MID2, SALL3, FAIM2,
TARS1, CKMT1A, GAS7, GPER1, CDKL3, WASH7P, ZNF41, CHRM3, SDK2, KLHL2, LY75, GLE1, RAB11B, SLC4A4, PLOD1, RHCG, HMGCS2, BHLHE22, P2RY1, WASH6P, CINP, UBL5, STXBP3, CRYGD, SPOCK1,
ITCH, PRPF8, SKOR2, PRKAR1B, WASHC1, LYN, CNGA4, MYBPC1, GLRA1, KLHL20, MICAL2, CDC27, SEMA6B, PML, APC2, VPS54, TP53I3, MUCL1, SMG6, IGLV2-14, TBX3, TPRG1L, COL3A1, FABP5, LHX9,
LRRTM4, CD6, NSMCE3, GNRHR2, RGMB, TPP1, CFL1, PVR, NANOG, NFKBIA, GPR55, MRTFA, CUL3, POLDIP3, BTG4, CUX1, MXD1, MASP2, NOP56, HNRNPM, FLNC, RHD, LDB3, DDX20, IFITM2,
TFF1, F10, CUL5, PAK6, RBL2, MAGEH1, H1-0, XRCC1, GNPAT, MYD88, SAA1, DYNLT1, CTNNBIP1, MAP3K5, CCR7, JMJD6, CD5, NT5C1A, DCTN5, RASGEF1B, KCNQ1, CHD4, OGN, RAB33A, CDIPT,
IGHV3-30, TMBIM4, GNG2, MAST2, NXPH1, SLC25A16, ORC3, ROCK2, SNX18, SCTR, DOCK9, FBLL1, AHSG, SMARCB1, BCL11A, KRT5, SNN, ADO, IGSF6, IL13, SSTR1, DEDD, DBNL, ADNP, SEPTIN3,
TXNL1, SLC6A6, CRABP1, PHB1, AGPS, SORL1, USE1, IFNB1, PDLIM4, LALBA, LAMA3, IMMT, YWHAE, CAMKV, PPP1R1A, NDFIP1, GNAZ, PDE8A, ZFX, LLGL1, SPON2, HPS1, RAB5A, CETN1, NPC2,
GHSR, NACC1, STXBP5L, ESPN, FKTN, HNRNPK, ELAVL2, YWHAB, TPPP3, BLOC1S5, CLMN, BRD1, KCNK10, PTH, PTDSS2, GLUD1, CMKLR1, APAF1, HSD17B10, B4GALT1, TIA1, LIPA, ASRGL1, BSCL2, SATB2

Set: neuron part
Any constituent part of a neuron, the basic cellular unit of nervous tissue. A typical neuron consists of a cell body (often called the soma), an axon, and dendrites. Their purpose is to receive, conduct, and transmit impulses in the nervous system. (Gene Ontology, GO_0097458)
